congenital stationary night blindness autosomal dominant 2
Homo sapiens, Alliance of Genome Resources disease annotations

A congenital stationary night blindness characterized by autosomal dominant inheritance that has material basis in heterozygous mutation in the PDE6B gene on chromosome 4p16.

Identifier: DOID:0110863
Synonyms: congenital stationary night blindness, Rambusch type; CSNBAD2
Parent terms: is a congenital stationary night blindness; is a autosomal dominant disease
Evidence codes: IAGP association of genotype and phenotype; IEA electronic annotation

Associated genes (1):
- PDE6B (phosphodiesterase 6B): implicated, IAGP | implicated via orthology, IEA based on Pde6b (Mmu)
